negative regulation of quinolinate biosynthetic process
Caenorhabditis elegans, Gene Ontology annotations

Any process that stops, prevents or reduces the frequency, rate or extent of quinolinate biosynthetic process.

Identifier: GO:1904985
Synonyms: down regulation of quinolinate anabolism; down regulation of quinolinate biosynthesis; down regulation of quinolinate biosynthetic process; down regulation of quinolinate formation; down regulation of quinolinate synthesis; down-regulation of quinolinate anabolism
Parent terms: is a negative regulation of biosynthetic process; is a negative regulation of small molecule metabolic process; is a regulation of quinolinate biosynthetic process
Regulates: negatively regulates quinolinate biosynthetic process
Aspect: biological process
Evidence codes: ISS sequence or structural similarity

Genes annotated directly (1):
- acsd-1 (2-amino-3-carboxymuconate-6-semialdehyde decarboxylase): involved in, ISS
